# ZEB1 (zinc finger E-box binding homeobox 1)

Organism: Homo sapiens
Source: ChEA3 tissue library, circulatory
Content: genes co-expressed with the factor in samples of this tissue

Co-expressed genes (300):
PCM1, ITSN2, PRKD3, KIF5B, PHF14, BNIP2, ANKRD26, RPS6KA3, CDC42BPA, NEMF, TRIP11, CAMSAP2, CPSF2, ARFGEF1, GABPA, WDR89, TPP2, SMC6, MIB1, BBX, PPP4R3B, SBNO1, TPR, SRGAP2C, RAPGEF2,
CREB1, ZNF148, DPP8, MBNL2, SLK, ANKRD17, FXR1, ZZZ3, INTS8, EXOC5, KIF2A, PBRM1, WASHC4, GIGYF2, ROCK2, ZNF24, PHF20L1, ZNF189, PDS5A, PIBF1, SOS2, SLF2, CDK13, ZC3H11A, USP25,
PIK3C2A, ZBED6, CD2AP, SF3B1, ZNF770, SKIC3, DIAPH2, TOP2B, KDM5A, SMARCAD1, SMAD5, TJP1, TAF1, RAP2A, MAN1A2, TTC21B, MPDZ, APC, TCF4, PPP1R12A, PRKAR1A, CSNK1A1, HECTD1, NPAT, PPP4R3A,
RABEP1, SMARCA5, ZNF84, LTN1, CACUL1, ATF2, ZNF322, TCF12, CCSER2, FNDC3A, TMOD3, TBC1D5, PRR14L, CSDE1, RBM26, UTRN, RC3H2, CEP290, AKT3, ZDHHC21, STAG1, CLPX, REST, PMS1, SCYL2,
COG5, PHACTR2, PRP4K, MEF2C, DDX6, UEVLD, REV1, DIS3, TNRC6A, BRD10, SENP6, TIA1, MTREX, XRN1, ARL5A, ZFP62, USP47, ZNF638, RANBP2, TASOR, ICE2, PLEKHA8, ATRX, TNPO1, RABGAP1,
ZNF644, PHF6, RFC1, ZNF146, RBM41, CEP57, FRYL, PHF3, ZNF33B, STRN, B3GALNT2, RNF169, CASP8AP2, BAZ2B, EEA1, KTN1, ZNF510, CUL5, RNF146, APPBP2, PTPRM, RIF1, SRPK2, TBCEL, PPP4R2,
UHRF2, BTAF1, DENND4A, NCOR1, BDP1, RHOT1, ZNF678, AQR, TRIM33, RPS6KB1, DNAJC13, TOGARAM1, CLCN3, RSF1, TRAPPC8, ZMYM2, PLEKHA1, NIN, ERCC6L2, ZMYM4, CEP162, APPL1, ZNF254, EPHA4, ZNF75D,
CLASP2, MORC3, PANK3, LIG4, MIA3, ZNF619, THOC2, STAU2, SBF2, ADAM10, AGO4, RBM27, CHM, MTF2, ZBTB11, BTBD7, ZMYND11, DENND4C, CEP295, TNKS2, HSPA4L, BKGD, ARHGEF12, SP3, SPART,
DDX17, FRMD3, NCKAP1, DDHD2, CTDSPL2, RP11-488L18.4, PCGF3, UBXN7, ZNF260, SANBR, ERBIN, HECW2, KHDC4, ARHGAP12, PDS5B, PIK3CA, SYNJ2BP, DDX3X, SNRK, CHD9, PTPN4, RANBP6, LCORL, ATAD2B, PLCB1,
POLK, VPS54, ZBTB1, CBR4, PIKFYVE, FBXL3, MBNL1, RNF19A, JMJD1C, UBR2, AGGF1, ATE1, CNTLN, BTBD1, FEM1B, ZKSCAN8, THUMPD1, GNB4, CHD7, PPP6R3, ZC3H14, PEX1, MLLT10, SPAST, IRAK1BP1,
USP48, CUL3, VPS13A, UBR1, BPTF, ZNF436, KIDINS220, WAC, KLF12, ZNF354C, BCAP29, ARPP19, ZNF451, RGS5, PTK2, KIF27, PRPF40A, EIF4A2, RB1CC1, EIF4B, ATP11C, ITPRID2, ZDBF2, ZNF776, SYTL4,
RP11-382A20.3, ARHGAP21, STX17, ZNF248, BOD1L1, BRWD3, ERCC4, PRPF39, RAB3GAP2, ZNF449, MED13, ZNF484, OXR1, MATR3, STX6, USP28, IPO7, FYTTD1, PKN2, NSD3, PPFIBP1, ELF2, MECOM, ZNF221, FBXO30
